Organism: Homo sapiens
Source: MSigDB 2026.2.Hs, Human Phenotype Ontology

Members (26):
CCND1, SPRED1, MDH2, RET, NF1, IFNG, SLC25A11, MAX, SDHB, KIF1B, SDHA, SDHC, TSC1, TSC2, SDHAF2, DLST, PTEN, SDHD, AKT1, TMEM127, MSH6, NF2, VHL, KRT1, FH,
KRT10

Set: HP_HAMARTOMA_OF_THE_EYE
Hamartoma of the eye. A hamartoma (disordered proliferation of mature tissues) which can originate from any tissue of the eye. [https://orcid.org/0000-0002-0736-9199]
Exact source: HP:0010568
